TPM4 (Homo sapiens): relations recorded in MSigDB transcription factor motif sets

TPM4 has its expression controlled by ATF1; ATF2; ATF4; ATF6; CREB1; EGR1; EGR2; EGR3; EGR4; ESRRA; SOX9; SP1.